Cbx4 (chromobox 4)
Mus musculus, TransmiR v3, ChIP-seq

Level 1: binding at a predicted promoter (2):
- mmu-mir-6236
- mmu-mir-101c
